animal organ regeneration (GO:0031100)
Rattus norvegicus, miEAA, GO Annotations indirect mature

microRNAs (14):
- rno-miR-16-5p
- rno-miR-182
- rno-miR-190a-5p
- rno-miR-21-5p
- rno-miR-26b-5p
- rno-miR-27a-5p
- rno-miR-27b-3p
- rno-miR-29a-3p
- rno-miR-30c-1-3p
- rno-miR-322-5p
- rno-miR-338-3p
- rno-miR-34a-3p
- rno-miR-34a-5p
- rno-miR-652-3p
